negative regulation of epithelium regeneration
Macaca mulatta, Gene Ontology annotations

Any process that stops, prevents or reduces the frequency, rate or extent of epithelium regeneration.

Identifier: GO:1905042
Synonyms: down regulation of epithelium regeneration; down regulation of regeneration of epithelium; down-regulation of epithelium regeneration; down-regulation of regeneration of epithelium; downregulation of epithelium regeneration; downregulation of regeneration of epithelium
Parent terms: is a negative regulation of developmental growth; is a regulation of epithelium regeneration
Regulates: negatively regulates epithelium regeneration
Aspect: biological process
Evidence codes: IEA electronic annotation

Genes annotated directly (1):
- DUSP10 (dual specificity phosphatase 10): involved in, IEA
